# HOP92

Organism: Homo sapiens
Source: Harmonizome dataset BioGPS Cell Line Gene Expression Profiles
Set type: cell line
Association: gene-cell line associations by differential expression of gene across cell lines
Measurement: gene expression by microarray

Non-small cell lung adenocarcinoma cell line. (BRENDA Tissue and Enzyme Source Ontology, BTO_0004085)

High expression (621):
ADGRE1, SSPN, ADAMTS12, HERC2P3, IPO8, SLC25A28, SLC1A7, VIPR1, BCAM, IL6, RARRES1, MARK4, SLC7A10, SYMPK, SLC38A12, ARHGEF17, PLSCR4, NECTIN2, RAD52, PTGS2, MADD, FOS, IKBKB, ADARB1, CDKN2B,
TRPA1, N4BP1, FBXO46, IDUA, NPY1R, CHRNA1, EHBP1L1, PIEZO2, ZNF224, FOSB, SLC15A3, ZNF112, CNNM1, LRFN3, CLPTM1, DMPK, EML2, CCL2, ERCC2, OASL, GGT5, CLASRP, CFLAR, FAM169A, SLC2A6,
TRAPPC6A, GARRE1, NRSN2, CCL5, NOVA1, CEBPD, ZC3HAV1, PHF1, GNE, ERCC1, KDM5A, KCNN4, CFB, ICAM1, FNDC3B, SLC75A1, IFIT3, LTBP3, VCAM1, BCL3, RALBP1, AKR1B1, DDX60, TRIM38, HEG1,
GAA, PLXNB2, LY6E, MSMO1, FAM13A, TAPBP, SDF2, CLEC2B, CDC42EP4, PPP1R13L, SLC6A12, THNSL2, RIGI, DMWD, KCNJ2, SRPX2, CD14, ZC3H12A, ZNF75D, FICD, RELB, GCNT2, ANXA10, SLIT2, ENGASE,
INSIG2, ITPR2, TBC1D9B, PNPLA2, CSNK1D, EPHA2, LPIN2, MECP2, VASP, PLOD2, SGSH, NFKBIA, PVR, SLC5A3, DENND5A, C1R, AP2A2, PIEZO1, RFC1, SNRPD2, YES1, MICALL2, AGRN, MACF1, TNIP1,
HSD17B4, CXCL8, MAP4K4, TBC1D5, DHCR7, ARAP3, RELA, MAGED2, ASXL1, HSPG2, VPS13B, TM9SF4, MEIS3P1, TNS3, DDX17, BBX, PPP4R1, PLAT, SLC26A6, STK38L, LAMB2, IRF1, HUWE1, KIAA0319L, TGFB2,
ULBP2, VPS9D1, FRZB, SHOX2, SLC35E2A, NINL, TNFAIP6, ZNF180, AGFG2, CCDC69, SLC9A5, C1QTNF1, TNFSF10, DRC11, SLC9A8, RARB, GABRE, MLC1, SLC46A3, PPT2, PTDSS2, JCAD, PEX6, CREBL2, IFIT2,
ABCC10, IER3, PPP2R5B, CMTM6, RTN2, NEO1, NPC2, YIPF6, TRIM8, RHBDF2, ITGA2, DRAM1, SQLE, ATP1B1, CAPNS1, LSS, LINC00472, CAPRIN2, GABARAPL1, DST, MEGF8, SLC7A6, F2RL1, ZFAND3, KDM5C,
CYP39A1, SLC38A10, ISYNA1, PTPRG, SLCO4A1, LTBR, FAM149B1, IL1B, NFE2L3, CXCL2, UBE2L3, APBA2, MXD4, COL6A1, SLC6A15, EGLN2, DGCR2, IL15RA, CLIP3, ADIPOR2, G6PD, CD151, ABCG1, CTF1, TINAGL1,
EIF5A2, EDIL3, TAFAZZIN, ETNPPL, IL11, SULF1, NR1H4, OPA3, SLC17A5, PECAM1, NMRK1, MTHFSD, TUBG2, AKAP8L, SLC39A8, FADD, SMAD3, BHLHE40, EIF1, PSENEN, SCPEP1, TIMP1, HLX, HPCAL1, TNFRSF1A,
TPST1, LPCAT4, PLEC, ADAM17, H3-3B, DYNC1LI2, PRNP, PTPRM, TNKS2, VAPA, KRCC1, RNF123, TM4SF1, ACAD10, IGFBP4, TBC1D2B, MRC2, ABCC3, ZCCHC24, NR2F1, WNK1, KIFC3, EPN2, IER5, MBTPS1,
TGFB1, HERC5, PDGFRB, TRIM21, STK38, ZDHHC7, SLC25A37, COX6C, PTPRK, CXCL6, IRF7, RARRES2, TRO, PARP12, C14orf132, GLCE, AIM2, PLA2G4C, CLCN6, FAM50B, ETV6, GPRC5C, STRA6, CCNJL, PLEKHF1,
TLR4, C3, ANGPTL4, BFSP1, PLXNA3, UBA7, ETHE1, GABBR1, TNFRSF11B, TNFAIP2, RETREG3, ST3GAL2, TSC22D4, PNPLA6, TLN1, TMED9, GALNT1, PHC1, CLCF1, TATDN2, RRBP1, ERAP2, SEC31B, CUEDC1, SLC9A6,
HGSNAT, NDUFV2, MPDZ, AP3S2, PDGFA, SLC12A8, CBX7, POFUT2, STX6, DPY19L4, MTCH1, ITGA3, IDI1, LXN, NINJ1, EPAS1, AFF1, ZFP36, SKIC2, ZNF222, ZNF702P, HTR1D, ANGPT1, RSAD2, CXCL1,
PI3, CDH13, FOXF1, IFI27, SLC22A17, ABCB4, TMEM140, ALDH4A1, GABRA2, ULK1, USP25, CACNA2D1, TRBC1, SIPA1L1, FAAP100, SYNPO, ISG15, WDR19, EHD3, SOD2, DAP, CTDSP1, G0S2, MPRIP, MAP3K11,
TNPO1, SERPINB6, POGLUT1, TAF1C, TPBG, EXT1, SERPINA1, NCK1, ERGIC2, SREBF2, RAB5A, CCND1, ZBTB22, PANK2, ASAP2, DHRS3, SPG7, FAM89B, ATN1, DNM1L, CAP2, LRRK1, TSPAN6, ATG2A, COL4A5,
TRIO, TIMP3, EGR1, CDCP1, DSTNP2, BCL6, FMOD, CAPN1, P3H1, OBSL1, SLC20A1, TRADD, ACLY, GLB1, ASPH, CUL7, ZNF226, LY96, UBXN4, SMARCA1, HYI, KCTD2, MYCN, RIPOR1, COL18A1,
PDLIM1, SNPH, C22orf46P, CSF1, EPHB6, ECHDC2, COL4A6, PDZD2, CD38, INA, IFI44L, PTGIS, OPLAH, ADGRE2, MX1, SERGEF, PTCD2, KIAA0513, CRMP1, ZNF223, EIF4G3, FLII, MYLIP, TM7SF2, PINK1,
ZNF76, LAMP2, C1orf216, RABAC1, RAB17, MYL12B, MAP3K5, IER2, FLNA, RFNG, SBNO2, WFS1, BICD1, ARHGEF28, PIP4K2B, PACS2, CD302, APP, ATRX, ALDH3A2, IQSEC1, NEK9, CBFA2T2, SLC30A1, FHIP2B,
DVL1, NSDHL, EIF2AK2, H2AJ, SLC16A3, FADS2, FLI1, KDM2A, ADAM23, PILRB, LRP8, GRB10, BTN3A1, P4HA1, CSGALNACT1, RPS6KC1, CHPF, PPP1R26, SMYD5, SLC1A3, CP, NCF2, EVI2B, CFI, MMP17,
GPRASP3, SNCAIP, NR1H3, TSPAN8, SFRP1, COL13A1, ARRB1, IL2RB, TRAF1, ZNF204P, APBB3, OAS2, GSDMB, MGAT4B, ZNF45, SIN3B, E2F4, SEC14L1, LEPR, IRF9, GATA3, RDH14, GAS2L1, TYMP, PKD2,
DNAJC16, SLCO4C1, B4GALT5, PPARG, LGALS3BP, TMEM259, TRAM1, CLK4, LTBP2, SLC38A2, PTX3, TCF25, ZC2HC1A, APOE, MINPP1, ZSWIM8, NBR1, CDS2, GJA8, ADAR, LRRC20, TMEM132A, PHLPP2, WWC3, SCP2,
SEMA3C, KLF2, COL6A2, C5orf15, ARL2, EEF1A1, TMEM59, KIF3A, GLI2, ACP2, P4HB, DPT, PLAAT4, TGFBR2, TM7SF3, SLC35E2B, TTC23, LAMP3, KLK10, CRELD1, OLR1, SLC4A3, PAQR5, IRAG2, CYTL1,
RGS4, IL2RG, IL7R, BDKRB2, TRHDE, SPAG4, RBM41, POSTN, ARHGEF9, ZNF467, JADE2, ROCK2, GPR161, GBP2, ERMP1, RIPK1, SATB1, SUPT7L, MYO16, COA1, ZNF227, NFAT5, GDI1, HEBP1, ERBB2,
PDIA6, OSMR, PJA1, LTBP4, FAM193B, ACTN4, SEMA4C, GRINA, ZBTB20, QSOX1, ACADVL, ADGRA3, PIK3CA, SACK1E, AMIGO2, HSD17B7, CFL1, TWSG1, PCNX1, TSC22D3, PANX1

Low expression (2006):
ELP6, AFF3, HTR1A, AMDHD2, DEF6, CHML, S100A1, DEPDC5, GNB1L, TFF3, RNF167, NDUFS4, BBOF1, OR1F2P, TUBA4B, ATP5PB, WDR3, ZNF136, MYH11, GTF2A1, GLRX3, POLR1E, TNFRSF25, TDP1, NDOR1,
FLJ11710, C1orf35, RPS26, OPA1, RTCB, MASP2, DBF4, THRA, KIF22, IKZF5, TAF9, TARBP2, SLCO2B1, NUBP1, FIP1L1, CEMP1, PADI1, IFFO1, ATP5F1A, HLA-DOA, NELL1, KLHL35, SETD4, COA4, KIF2A,
KANSL2, PKNOX1, XAB2, POLD2, PPP2R2D, ADCY2, BZW2, RAD54L, RLBP1, GADD45GIP1, PIN1P1, MYH14, NDE1, CCZ1, FAAH, MOGAT2, CDHR5, MTREX, TUB, EHMT1, FANCA, GNG3, SUOX, CIITA, MCMBP,
LANCL2, NTHL1, COMMD4, NOVA2, CCDC22, NDUFB7, CAPZA1, OR7E37P, SYP, RMI1, COX8A, PIAS2, PES1, SSX3, MAB21L4, PRPF8, ABCD3, BLOC1S1, SS18, GJB3, NOL12, HPS1, ZNF267, DIMT1, ACTR5,
PALB2, ZNF200, FBXW4P1, TTI1, TEC, RPS3A, CUBN, PRLH, INTS12, SEZ6L, AP4E1, LAD1, RPS5, RAD51AP1, RNGTT, SMPD2, INPP5B, XPNPEP1, ADNP2, TBX1, CYP2W1, TOP3A, HS6ST1, ACRV1, CDK5RAP2,
PPAN, PRAMEF12, RPF1, MCM6, NRL, FXN, STOML1, CHRNA4, NUP188, TMEM40, PISD, GNAI3, FAM53B, MPHOSPH9, MOCS2, TTF2, HINFP, AKR7A3, CA14, LIPC, FCHO1, CCKAR, TAC3, TEX10, ZNF688,
SSBP1, ACTL6A, FAM174C, CD5L, CXCR1, NFX1, CHAF1B, DNASE1L3, SGF29, CLPB, INCENP, RFC2, CACNG1, PLD2, ATP5MC1, HSPB2, ARHGAP10, ELP3, LCN1, EIPR1, CD5, GBX1, DCTPP1, PRKCQ, CHERP,
ZC3H7A, TRMO, RTCA, PCDHB12, AIMP2, GPKOW, TSR1, POLE3, POM121L9P, RAD17, ADCY3, SREK1, HCN2, GML, APOM, SREK1IP1, SIGLEC5, CRTAC1, CLTA, MYNN, PPIH, DDX49, TEKT2, BRCA1, H3C2,
SKA1, HAP1, MTMR9, ATP10B, SFMBT1, PDSS1, RPS2, IRF5, ELAC1, SMNDC1, RACGAP1, GMPPB, CPA2, MFNG, ABHD17B, KIR2DS5, SLC30A5, SOAT2, BUD31, DNAJA3, KIF26B, SSUH2, GPC4, TIMM44, TEDAR,
RBM3, KRT31, EPHB3, DPM2, SLC30A3, DBR1, APOA1, WDR25, ADAM22, SMS, GAB1, RIMS3, SLC22A14, MIOS, GNG5, RBFA, DNTTIP2, KRT33B, SCGB2A2, PIK3R1, PRODH, HOXC5, SF3B2, RGSL1, BBIP1,
E2F1, CASP3, RFC3, NEUROD4, POM121, PACRG, CCP110, CDK6, SOX2, ITGAL, YEATS4, MRPS11, PRIM1, EXOSC9, SPHK2, DRG1, GPR63, FUT6, CHKA, KRT4, TNNC1, UXT, EIF4E2, CACNA1A, YAF2,
IFT56, PDE7B, ATP6V1G2, PART1, RAP1GAP2, PAX5, KRT14, DOK2, PLCH1, LRRC8B, SHPK, RPA1, NR6A1, SPINK1, GAPDHS, ZBTB14, SLC25A17, HAT1, ADRB3, AKAP8, ASB7, SIGLEC7, PLEKHG6, CAMKV, EFNB1,
SLC8A1, PQBP1, KIAA1654, CSPG4, ASB8, CCNB1, ZNF507, ANAPC15, POLR1F, CBX3, FAM120C, MYG1, LIMK2, ZFR2, GINS2, CDK4, ACHE, HSPA14, NPAT, DCTN5, DCK, CACNA1H, CKAP2, CRABP1, VGF,
KCNA6, RFC4, MYBPC2, SMAD5-AS1, TUBA3D, NPR3, FBXO7, ZNF839, ONECUT1, CENPU, TFIP11, PKMYT1, DNAI1, GINS3, CHIA, IFT122, HAUS7, CADM3, OR5I1, RALGPS1, ARHGAP25, RANBP1, CENPO, PAFAH1B2, PRPS2,
USE1, SMC3, IGHG1, PDZD8, COPZ1, MAU2, ART4, DARS1, CLDN14, PIK3IP1, MUC2, DSCC1, FCER2, SH3BP5, RGS9, EED, COQ3, EZH2, ROBO3, ABCA11P, TBC1D30, HSDL2, CSPG5, SCUBE2, CNOT7,
WDR13, PITRM1, RNASEH2A, KSR1, ABCE1, POLR3F, CRYBB2, CASS4, TIMM8B, SLC35A3, CHAD, EVX1, CINP, TRIM24, PADI2, SPRR2B, RAD51, COX5A, MCM2, DCAF16, MED25, KCNF1, PAM16, ZBED1, RWDD3,
EFCAB11, LRRC37A4P, DNAAF1, GPR4, RET, STAB1, GDF5, ABHD11, NOSIP, TNFRSF8, VPS11, ZPR1, TIMELESS, IQCB1, NUFIP1, PTK2B, NUDT2, PDE6B, SPACA9, MED17, ALS2CL, DOP1A, RAB14, CPAP, TFF1,
ANKRD26, ACACB, ABRAXAS2, GTF2E1, PI15, MCRS1, ABCC6, VPREB1, C5AR2, IER3IP1, HNF4A, ANKHD1, KCTD13, NDUFA7, METTL22, SCARA3, DNAJC17, SFI1, TIMM17B, LRIF1, ZNF273, OCA2, NOCT, VRK1, PCLAF,
LAIR1, SRSF3, EXOSC2, BCAS2, LRRC40, EIF5A, PPP3CC, USP27X, SLC16A8, HADH, SLC7A8, RHO, SPX, SLC6A3, EBI3, TAF5L, LDB2, ZNF137P, GJA3, ITGAX, GATA1, ATP5MG, GPRASP1, XK, ING3,
MYCNOS, TESPA1, SEC23IP, ATF5, KITLG, ULBP1, TRAF6, SCN2A, PLAC1, RAB40AL, PELP1, LSM4, ZNF124, H2AC11, ZBTB33, MGMT, LSM5, APOL5, GCFC2, RPL26L1, ERICH1, CSDC2, NKG7, PLCB3, NSMCE4A,
BBS7, TXNL1, KLHL7, CALML3, PRIM2, NEK3, MUC3B, FBXO5, OMG, TADA2A, SF3B5, FRMD1, PTTG2, ME2, RGS5, ANP32B, APOBEC3B, GLE1, EXO1, RAB26, XPO6, RBMX, SNRPD1, BIRC7, CCDC85C,
ARHGAP15, ASCL1, H2BC8, ZNF614, HFE, FCN3, INTS7, NEMP1, VPS4B, RPAIN, THNSL1, H2AC18, SLC5A2, ARHGAP19, ACTC1, GPR157, E2F8, PVALB, PCCA, MFAP1, AGT, GYPB, NAA35, MAP2K7, CASP2,
GBA3, KLF12, CCR1, CLPX, GHRHR, CEACAM7, TXN2, DIAPH2-AS1, CST2, TUBGCP2, BCL7C, SKIC8, ZNF668, DUX1, YWHAH-AS1, PROP1, PCDHA9, TRAPPC13, HOXC8, HAMP, CLIC5, CYB5R2, NCKAP1L, TIAM2, ATP8B2,
IRAK4, MTERF4, DCLRE1C, GPR183, ODAD2, C19orf53, USP36, KIAA0040, SLC6A11, SSX2IP, PDCD11, GNG4, RPL18, ACAT1, DTX2P1-UPK3BP1-PMS2P11, WDR91, PDHA1, WDR18, PRPH, ITM2A, FAM32A, PHF7, KRT34, LY9, KBTBD4,
CCL19, MYO1F, PCDHB3, GTF2B, LOC100507397, EXOSC8, BCAS4, USP16, NKX6-1, KCNB1, USP12, MEFV, CD48, STMN2, PVT1, RMND1, MMP24, MYO19, DTYMK, INKA2, PCDHGB5, DOLPP1, NOL10, RUVBL2, NPY4R,
ARHGAP1, WNT7A, METTL16, CHCHD2, RPL5, ARSL, PDLIM2, P2RX1, FAM186A, HS2ST1, SEMA6B, TRHR, NGF, TOMM22, DCTN3, MRPL48, ENTPD1, ECI1, DDO, CIDEB, PAGE1, ASTN2, IL36G, EDNRA, ECE2,
EYA3, LOC646934, OPRL1, RAB11FIP3, EIF3A, FABP3, NDUFB2, RNF216, ANAPC5, FEM1B, TRMT5, LY6G6D, C1QBP, MCM4, NYX, BTNL8, ZFP37, LINC01587, GNG13, POLA1, TMEM176A, CYP4A11, EBLN2, ANKRD49, OR7E19P,
PCDHGC3, REM1, GNLY, SYN3, NFASC, OVOL1, MBD1, DHX29, SEC14L3, IFT70A, GIPC1, COQ4, PPP4R3B, RHOBTB2, PPIL6, ECSIT, RPS17, PCIF1, DUT, RAB40A, ANXA13, MKRN3, DNAJA4, CTRB2, ESRP1,
OR2B6, GDF3, PRF1, ZNF768, BCL10, COG7, MCM5, DRD4, UNG, CDC25C, NUP205, MAMLD1, EMX1, RGS11, PLK4, RNASE3, GABPB1, TTLL7, FARSA, ISOC2, DDX28, DPYSL4, EDC3, SYK, WDR77,
SLC22A7, CD68, SCNN1B, VSNL1, INTS14, PMPCB, MPC2, DDB2, SF3A1, PDE10A, DCLRE1A, ATP1B2, ALKBH1, MKI67, CCNF, ATP4A, AMACR, RLN2, ID3, RAB3IL1, AURKC, PBK, LZTS1, MAGEC2, TAS2R10,
TOR3A, PARP16, CS, PRODH2, XRCC3, PPFIBP2, MUC5AC, MDFI, PTPRD, HPCA, GPR45, STN1, TBC1D22A, PARP6, PRKG2, HLA-DRB6, OPCML, CYP3A7, ZSCAN12, MTHFD1, SHOC2, SERPINB2, TRIM28, TEP1, PKNOX2,
ZNF408, DHFR, GPATCH4, GAGE3, MTERF1, RRM1, CEP57, RAB27B, HMGN2, ASF1B, GGA2, FA2H, MRPL9, MFAP4, DCC, RALY, C5, EDRF1, SAP30, HOXA7, DDI2, LUC7L2, OR51E2, TCL1A, MNS1,
CAPN11, RNASEH2B, HTR4, PIGQ, SLC6A16, NCR2, CHRNB4, SAE1, PPP1R17, ROGDI, P2RX6, AIMP1, C6, GJB1, TTF1, WWP2, DPH5, DNAAF8, CCL18, NRAS, FBXO40, HOXA4, TNFRSF4, SUV39H1, PRPF4,
FAM131B, CACNA1D, ARK2N, DISC1, TUBA3C, YWHAH, CD4, CD7, RHOBTB1, TAS2R3, FIBP, RSL24D1, PPP1R8, RNF25, TGM3, IDH3A, FLAD1, H2AZ1, NR2E1, HCRTR1, ACAN, SNRNP25, TCL1B, ATP8A2, FNDC11,
RAB28, OR2H1, C10orf88, SLC18A3, POLE2, GPR20, GP1BA, RNF39, PDCD1, CYB561D2, CDKAL1, H2AC8, PRSS1, MMP19, NOX5, NANS, RYR2, HCRT, AK2, SPI1, UPK2, CSF2RB, CA4, ZZEF1, AVPR2,
HTR3A, UBAC1, DES, TIMM10B, CKS2, AP3B2, CD163, BBS4, IL12B, CHRND, TTYH1, SLC27A5, PRDX4, ZNF197, CSTF1, DLGAP2, RAB40B, PHF14, HSPBP1, SPC25, NUP62, LOC79999, MTMR2, ZMYND10, SIKE1,
MRPL35, TMEM35A, KCNN2, CCNE2, SLC67A1-AS, PRPF38B, CCT8L2, PUS7L, DMTN, MIPEP, PNPO, NCAPH2, ZNF33B, OTUD7B, TDRD3, CHTOP, TMOD1, LY6G6E, ALDH1L1, CNPY2, IFT52, MBTPS2, BRS3, MNX1, ATP6V1B1,
SYNGR3, EXO5, ZKSCAN5, UTP11, CYP2B6, SERPINB7, H2AC17, LAMA2, TOMM70, AGXT, TEX28, SLAMF8, R3HDM1, FLRT1, ZNF268, DCLRE1B, IPCEF1, CFAP69, APOH, PTGDR, IREB2, SLA, GAST, USP7, UNC5B,
BANF1, SPRR1B, METTL2B, MRPS30, ACE2, PRSS22, NEUROG1, POLR2F, GLMN, LPL, CCDC121, IFT38, VTN, CUL5, RNF125, ACOT11, ST6GALNAC5, GRIK5, CHAF1A, C11orf16, PTPN6, KATNA1, SRP72, ZNF236, PUDP,
GPLD1, ATP6V0C, FEM1C, FGD2, NEURL1, SOCS6, SLC35H1, PRKAG1, PLCXD1, VNN2, N4BP2L1, EIF4E, COX10, XIST, OFD1, DTL, KRT38, DRP2, CIRSR, UBE2D4, FAXDC2, ZNF480, DIRAS3, GRIN2A, RSF1,
RAD9A, FXYD3, DHX57, FGF9, PTTG3P, NTSR1, BEAN1, OR7C1, RABEPK, HMGXB4, IGKV1D-8, PSRC1, TAS2R13, LMTK2, CNTN5, ONECUT2, GRM5, CHRNA3, MYL4, C1orf56, POU5F1B, SUSD4, NARS1, CD8A, ATXN7L1,
CNTFR, PMCH, SPIB, INSL3, VASH2, BUB1B, ZWILCH, NKX3-2, BARD1, S1PR1, PAQR4, MTRF1, CD160, CHEK1, RRN3P1, MRPL24, CIT, CLCN2, CYP2E1, NOL8, CFAP46, TTR, CDKN2A-AS1, RGS6, AHSG,
STXBP3, TXNL4A, VENTXP1, RAB25, DYRK2, AP2S1, HGD, CYSLTR2, PLA2G6, SYNDIG1, LTK, LIME1, MSR1, TSPO2, SLC4A8, SEPTIN4, MED4, DRD2, STRN, TMPRSS5, ACYP1, GAP43, MAB21L1, CCDC70, RBL1,
UQCRC2, NPM1, PRO2964, CDC45, MRPL18, TJP3, MAP2, AHCY, KCNAB1, LRP5L, FGFBP1, MANEA, MTSS2, BUB3, NFIX, FKBP15, TAS2R4, SH2D3C, SLC44A4, ARHGAP17, PRAMEF10, COPS6, RAPSN, THY1, GIP,
ZSCAN5A, RBPJL, TRBV10-2, PCDHGA1, CYP2A6, FLT3LG, NUP160, FUT5, MSRA, PLCL1, SLC24A1, RNPS1, LINC01565, MYL3, NLRX1, EIF1AX, HROB, PRB4, ZW10, RPL36, CD2BP2, RFXAP, LMF1, SPATA31F2P, FMO2,
CLN6, FARP2, RNASEL, TRAPPC2, LGALS14, CSAD, TIAL1, UBL5, VRK3, ACOX2, INHBE, TBP, PCDHB13, SH2D1A, ADCYAP1R1, ACP3, APOO, ARHGAP6, PPWD1, ADAMTS9, PMM2, RCAN3, HPGDS, LRRN2, SCGB1D2,
APOBEC3A, CASP5, TP53, EIF2B1, ACSM1, RANBP3, SLC22A13, MRPL28, PHEX, BARX2, IFT22, SLBP, CHRM5, PRPF18, TLE6, RFWD3, LOC81691, CLIC2, RAB11B, NUP88, NCAPH, RAB11FIP2, GATB, TELO2, TMPO,
FMO1, LDHC, LOC389906, PGC, MISP, BSN, CNPPD1, RAB3A, LAMP5, FCN2, CYP3A43, ACTL7B, ALDH1B1, IL6R, CDH16, GRM1, BRD7P3, GPR37L1, ZNF205, RAE1, ESPL1, ZNF410, IMP4, HAAO, RBM10,
SLK, CPS1, SULT1E1, HPD, BAALC, CD6, SPRYD7, ZNF407, NAP1L3, PDE4D, KCNJ6, ERO1B, SKP2, SRSF8, SERPINB10, CACNA1G, ACVR2A, CCND2, MRTFA, ODC1, PPP2R1B, ZMYM5, ZHX3, UBA52, HAND1,
MSC, FOXD2, LARGE1, PELO, PMS2P3, GNAZ, SOX3, FXYD7, TMEM14B, RUNDC3A, MUC3A, ZNF350, HAS1, GINS1, PA2G4, GSTO1, LALBA, MKRN1, TTC22, ADAMTS8, JAK3, ATP5MC2, OR2H2, SGCD, GCNT4,
WT1-AS, L3MBTL1, FSCN2, TIPIN, NPBWR2, UBXN8, TAAR2, SPAG6, CCT6A, TOX, CADPS, QRSL1, WSCD2, POLR2J2, TTK, TBCE, TCL6, MCOLN3, ZNF780B, PAPOLB, KLK7, CYP46A1, SLC1A2, IGL, FH,
FAAP24, SEC22A, ASGR2, MYH8, FKRP, TPO, RIMBP2, CDKL1, TMEM106C, HDDC2, TENT5C, SIGLEC1, KLHL1, TREX1, ATP5F1B, LRRN3, BMP7, LILRA5, NUSAP1, LMO1, RFC5, DRC4, GLDC, ALOX5, DSN1,
ASMTL, NR4A3, IFNW1, CXXC1, PEG3, CTSG, WDHD1, PRDM1, PRMT3, MRPL34, GPN1, SLC24A2, EEA1, CA1, PTH1R, POLR1B, MPPED2, ZNF586, TAS2R14, PIGA, LRRC37BP1, ZNF394, RBM28, CHRD, OGG1,
ZNF551, RGS10, KNTC1, ZNF493, TULP1, FAM149A, EIF3D, PTGDR2, APOBEC1, TMEM223, NEIL3, GUCY2F, RABL6, TP53AIP1, DEPDC1, TRA2B, GFER, UBE2C, HPSE2, MYCT1, CYP2A7P1, F11, CRYBA4, GP1BB, CEND1,
LGR4, FUT4, STIL, BMPR1B, GART, ZNF84, DNMT1, CCR5, IQSEC3, ZFY, OSTF1, EDA2R, ERG, JADE3, MROH7, SULT1C2, ERH, COLGALT2, MAGEB1, CARD14, TMEM204, PPIE, TSSK2, TNXB, GDF11,
MYBBP1A, FUT3, OR2C1, ARL6IP1, TEX14, CD8B, NACA, NLGN4Y, NUDT18, AAMDC, CALCA, BRCA2, HSF2BP, FBXW10B, B4GALT4, NCBP1, PAPPA2, HMGCS2, NUP214, NTRK3, TMED1, GCDH, MYCL, GSTA3, ZNHIT6,
GATC, NTS, UNC5C, METTL9, USP33, PHLPP1, CA6, SLAMF1, ZSCAN2, YJU2, CLCC1, NKAPD1, FIRRM, PSMC3IP, ASPN, OR2F1, GASK1B, CASP10, SPANXC, NECTIN1, ZNF208, LSM7, ADSL, MPDU1, CLDN9,
CPN1, PARM1, SLC16A1, TMEM121, PRB1, STMN1, PFAS, FGF3, DNMT3B, G6PC1, STMN3, GFM1, PCDH11Y, NRXN2, GPD1, ZBTB16, ATP2B2, SLC66A3, MYH3, PIN1, PDCD2, ADAMTSL4, ZNF764, STMN4, AGER,
THAP12, H1-3, CELA2B, YWHAB, MTA2, MASP1, EPS15L1, CNTN2, ST14, CEACAM3, RASL12, SCNM1, LY6H, HIRIP3, LOC100130331, RPL35, AKAP4, ALPL, PITX3, SFTPD, IQCE, CYRIA, MOCS3, ICOSLG, PRDM12,
RIPPLY3, GPR6, ADH7, OTUB1, NRBF2, GLRA2, DEFA6, CD79B, FRMD4B, ARHGEF4, CSTA, MXD3, EXTL3, ANKRD7, GC, IL23A, KCNS3, UCK2, ZNF506, DUX4L8, FGF12, ZNF134, BMX, ITGAM, SPAST,
GABRB3, C8A, IL4, RBMXL2, ASB6, PSG11, CASZ1, ERBIN, CRYBG2, CCNA2, CBX8, ART1, BUB1, CEP97, C8G, LRP4, GK2, AGMAT, TM4SF20, GHR, ERCC6L, IGKV1-5, DARS2, CNTNAP2, PTH2R,
CNGB1, TBPL1, CPA4, NPAS3, PMF1, FAM204A, MAGEA4, POLR3K, IGKV4-1, CACNA2D2, GPR65, GHRH, CYP26A1, VAV1, MIP, DGCR11, TRDMT1, HRG, COLEC11, MRPL52, EXOG, SLC22A2, PPIEL, DNAI2, GPSM2,
PMEL, PRKACG, WRNIP1, MYO7B, IGHD, LRRC37A3, CASP7, DNAH7, AEN, GET3, ELOB, PCDHB8, SORBS1, NRIP2, EFHC2, RPL41, CCDC25, CDSN, SLC25A30, ZNF423, MAP7D3, GRM7, TCEAL2, NUDT1, TSBP1,
SYNGR4, CALM3, TSGA10, NEFH, SRSF1, KDM5D, DMRT1, TAL1, LINS1, OPRPN, C1orf54, RCAN2, LUZP2, TOPBP1, OSM, CHCHD3, ADGRL3, BNIP1, KIAA0087, PLEKHO1, SMPX, CNTN6, GINS4, POLD3, BHMT2,
MPI, GUCA2B, MSH4, IL18RAP, NMB, IKZF1, IFNA6, KIF2C, BMP8A, IFNA7, KPLCE, LDB1, MAP1LC3C, FGF22, TMEM160, ZNF280B, SLC31A1, KIR2DS4, STXBP5L, SH2B1, ADRA1D, ANXA9, MRPL3, NIF3L1, NFS1,
ACTL6B, PPIAL4A, FAM124B, PGM5, ATRNL1, TIGD6, PLAC4, DUS2, RPS6KB2, LLPH, ADAM20, B3GAT3, KIF1A, RASAL2, RPP38, RAPGEF4, MRPL58, MMP28, RBBP8, CCDC30, GZMA, ZBED2, CCL27, ECHS1, AAR2,
ZBTB7B, WARS2, GRIK3, PCDH11X, DNMT3L, WFDC8, CIAO3, POMC, FRMPD4, URM1, FAIM2, HUS1, CUL2, THPO, GNRHR, CDK7, USP2, ORC6, CHRM4, NUP43, RINT1, MAGEA5P, B9D1, RPH3A, NOX1,
UTP18, TBXAS1, CA9, GREM2, PAX9, BCAS1, TWF2, SLC18A2, AK5, CSHL1, WRN, FECH, EDDM3B, NCF4, KIF4A, PDE3B, MRE11, DNASE2B, MRPS33, IFNB1, PROM1, CNTN1, ZNF419, FOXE1, CCDC102B,
HNRNPM, GNL3, SETDB1, AP1B1, UGT2B28, ODF2, HOXB3, IGSF9B, CCNB2, PPEF2, DNAH2, VTCN1, KRABD4, GRM6, HCCS, CCDC106, GUCA1A, SERPINB3, SLC7A1, PRPS1L1, ADH1B, PLXNA2, MSI1, CDCA8, LOXL3,
MTIF2, MCM7, RBM48, MEOX1, MS4A1, EMILIN2, PPP2R2A, FCGR2A, MMP3, MRPS15, SCAND2P, MFAP3L, MIR600HG, DR1, NHLRC2, RIMS1, TRMT112, ORC5, CCDC59, CPM, RPAP2, PCCB, SPRR1A, PRKAA2, RASA4,
CMKLR1, CLUL1, KRT75, SPIN2A, KRT23, C11orf24, TRMT9B, KCNJ1, IFT140, ACADSB, AURKA, SKI, BCAT2, ARB2A, COL15A1, RCVRN, OBI1, CRYGC, DDX39A, TUT1, SIAH1, KLKB1, GSTM5, TBL2, RPUSD2,
PRRX1, MAN1C1, TMEM131L, SIM1, FCGR2C, RPL23AP32, ULK4, EGFL6, MYH7, TBX6, AGO4, HTN3, BIN3, PLEKHS1, ITIH1, DENND4A, GSTCD, RPL6, ATP2C2, ZNF385D, NDUFA13, CACNA1S, CD300A, PNLIP, DLX2,
XYLT1, MAD2L1, NDUFAB1, OPRM1, GAD1, PTGER3, AKR1C4, P2RX2, LILRB5, JPT2, TMSB4Y, TUBB1, HPN, SLC11A1, GABRD, SH3GL1, F2RL2, ZNF174, YARS1, CDH12, NELFCD, PLG, SERHL2, BCKDK, ARMCX5,
COL4A3, BORA, DLEU2, UBTD1, CDH22, CELF2, FZR1, FGF1, COL2A1, EMILIN1, ACR, SET, TAF6L, CD3D, OTULINL, CD3E, NCAPD3, DLAT, KLK1, PARPBP, LOC729164, CEACAM6, PAMR1, NEK2, GZMB,
ZNF592, MNMIP1, ID2B, HCG26, PFDN5, ADCY1, CACNA1E, SVEP1, COPG2IT1, CCDC6, PKLR, CSE1L, SUB1, MEX3C, AHCYL2, RUBCNL, ZNF142, HAO2, CHI3L2, ACE, GDPD5, MELK, NSG1, RADX, SNRNP35,
TECTA, ST7, PSPH, POP7, FGF14, ZBP1, CEBPE, ENO3, GREM1, DNAJC8, QTRT2, SPTBN4, RBP3, USP19, LAMB4, PEX16, SCN10A, METAP2, VPS50, SOX30, ADAM28, LOC100287590, SNX29P2, POU3F4, CDK1,
OR2J2, LRAT, ZDHHC6, MCPH1, DRD1, OBSCN, H4C2, L1TD1, CNGB3, LHX6, LYZ, AURKB, PDCD4, CCDC170, PGK2, TROAP, FERRY3, SYPL1, VKORC1, EPHA1, KMO, ZNF221, ACTL8, BMP3, BCOR,
TENM4, RPS9, GK3, EWSR1, RPL4, CLSTN2, RBMX2, PCDHB17P, TSR3, CWF19L1, R3HDM4, LINC00115, BCCIP, ADGB, THOC5, SPATA6, ATP5MF, ADGRF5, SUCLG1, WEE1, SLC12A1, UGT2B17, GABRR1, MINAR1, MRPL57,
HMHB1, TREX2, CRTAM, RAG1, UTP14A, COPS4, H2AX, CADM4, UMPS, ERC2-IT1, ACAP2, LOC644450, CARD9, ARHGEF26, HYAL2, ZNF814, GMPS, FGG, DCX, ATP10A, EFCC1, NDP, PPP2R3A, MAGOH2P, TRPM6,
H4C7, KIF23, APBA1, RPL3L, TCP10L, NFRKB, ADCK2, PSMG1, IL1RAP, TUBA1B, MMP16, METAP1, MAP3K4, RPS7, DUOX1, FPGT, DSCAM, FOXL1, FLJ20712, TNN, PIM2, CEP135, ZNF304, OR3A1, CLN8,
KHDRBS2, B9D2, HRH2, HACL2, ANKRD36, TLR6
